Organism: Homo sapiens
Source: miEAA, miRTarBase mature

microRNAs (19):
hsa-miR-218-1-3p hsa-miR-218-2-3p hsa-miR-2392 hsa-miR-26b-5p hsa-miR-3134 hsa-miR-335-5p hsa-miR-3919 hsa-miR-4690-5p hsa-miR-4711-3p hsa-miR-4756-3p hsa-miR-4764-5p hsa-miR-506-5p hsa-miR-5690 hsa-miR-6077 hsa-miR-6165 hsa-miR-6510-5p hsa-miR-7-5p hsa-miR-8069 hsa-miR-892c-5p

microRNA set: LHX6
